Organism: Rattus norvegicus
Source: Gene Ontology annotations
Aspect: biological process
Evidence codes: ISO sequence orthology

Genes annotated directly (3):
- Synj1 (synaptojanin 1): involved in, ISO
- Sh3gl1 (SH3 domain containing GRB2 like 1, endophilin A2): involved in, ISO
- Vps4a (vacuolar protein sorting 4 homolog A): involved in, ISO

Further genes annotated to more specific terms (6):
Cltc, Dnajc6, Haus8l2, Gak, Hspa8, AABR07048992.1

GO term: vesicle uncoating
The disaggregation of a vesicle coat into its constituent components, resulting in removal of the protein coat from a transport vesicle. Uncoating occurs after vesicle budding and can be coupled to vesicle docking and fusion with the target membrane.
Identifier: GO:0072319
Synonyms: vesicle coat disassembly
Parent terms: is a protein-containing complex disassembly; part of vesicle-mediated transport
Child terms with annotated genes: clathrin coat disassembly (7)
